early-onset myopathy with fatal cardiomyopathy
Homo sapiens, GenCC gene-disease validity submissions

Identifier: MONDO:0012714

Genes (1):
- TTN (titin): strong (autosomal recessive, Labcorp Genetics (formerly Invitae)) PMID:17444505 PMID:23975875; supportive (autosomal recessive, Orphanet) PMID:17444505 PMID:22238790; definitive (autosomal recessive, G2P) PMID:17444505 PMID:28040389
